Organism: Homo sapiens
Source: Enrichr library PFOCR Pathways 2023
Set type: genes read from a pathway figure of a published paper
Resource: https://pfocr.wikipathways.org/

Genes (10):
BMPR2, RYK, SMAD1, SMAD2, SMAD3, SMAD4, SMAD5, TGFBR1, WNT10B, WNT5B

Set: PMC3541267 F3
Study: PMC3541267
